# cytokine activity

Organism: Arabidopsis thaliana
Source: Gene Ontology annotations
Aspect: molecular function
Evidence codes: IMP mutant phenotype

The activity of a soluble extracellular gene product that interacts with a receptor to effect a change in the activity of the receptor to control the survival, growth, differentiation and effector function of tissues and cells.

Genes annotated directly (1):
- PR1 (pathogenesis-related protein 1): enables, IMP PMID:37542077

Identifier: GO:0005125
Parent terms: is a receptor ligand activity
